Organism: Caenorhabditis elegans
Source: WormEnrichr library RNAi Phenotypes WormBase 2018
Set type: genes associated with a phenotype

Genes (9):
- gst-10 (Glutathione S-transferase P 10;glutathione transferase)
- cpl-1 (Cathepsin L-like)
- lys-7 (Lysozyme-like protein 7)
- daf-16 (Forkhead box protein O)
- lys-8 (LYSozyme)
- gsto-1 (Glutathione transferase omega-1)
- tra-3 (Calpain-5)
- scl-1 (SCP domain-containing protein)
- F56A4.3 (GST N-terminal domain-containing protein)

Gene set: organism heat hypersensitive WBPhenotype:0001274
